Organism: Mus musculus
Source: NCI-Nature Pathway Interaction Database, Enrichment Map gene sets
Note: members projected from human orthologs

Genes (38):
Map4k4 Shc1 Rras Dnm1 Rap1a Efnb3 Ptk2 Itsn1 Nck1 Map2k1 Rap1b Pxn Grb7 Kalrn Mapk1 Hras Rac1 Efna5 Grb2 Efnb2 Nras Wasl Mapk3 Src Ephb1
Ephb2 Ephb3 Pak1 Synj1 Ephb4 Kras Crk Trf Rasa1 Pik3ca Rock1 Efnb1 Pik3r1

Pathway: EPHB forward signaling
